Organism: Candida tropicalis MYA-3404
Source: Gene Ontology annotations
Aspect: biological process
Evidence codes: IEA electronic annotation

Genes annotated directly (1):
- SEC14 (phosphatidylinositol/phosphatidylcholine transfer protein): acts upstream of or within, IEA

GO term: CDP-choline pathway
The phosphatidylcholine biosynthetic process that begins with the phosphorylation of choline and ends with the combination of CDP-choline with diacylglycerol to form phosphatidylcholine.
Identifier: GO:0006657
Synonyms: Kennedy pathway; phosphatidylcholine biosynthesis from choline
Parent terms: is a phosphatidylcholine biosynthetic process
